Organism: Drosophila melanogaster
Source: Alliance of Genome Resources disease annotations
Evidence codes: IEA electronic annotation

Associated genes (1):
- unc-45 (uncoordinated 45): implicated via orthology, IEA based on UNC45B (Hsa)

Disease: cataract 43
A cataract that has material basis in heterozygous mutation in the UNC45B gene on chromosome 17q12.
Identifier: DOID:0110259
Synonyms: CTRCT43
Parent terms: is a autosomal dominant disease; is a cataract
